# LINC01713

Organism: Homo sapiens
Source: Enrichr library lncHUB lncRNA Co-Expression
Set type: genes whose expression correlates most with the named gene across public RNA-seq samples
Resource: https://amp.pharm.mssm.edu/lnchub/

Genes (100):
A4GNT, ABCC3, ACKR4, ADAM28, ANKRD40CL, ANKS4B, ANPEP, ANXA10, ANXA4, ARL14, ATP7B, B3GALT5, B3GNT3, BAIAP2L2, BCL2L15, BCO1, BMP2, BTNL8, C12orf75, C1GALT1, CALML4, CAPN5, CDC42EP1, CDC42EP5, CDHR2,
CEACAM18, CLDN18, CLINT1, CTSE, CXCL16, CYP2S1, CYSTM1, EPN1, EPS8L3, F2RL1, FA2H, FUT2, FUT4, FZD5, GALNT4, GATA6, GCNT3, GMDS, GSDMB, HNF1A, HNF4G, INAVA, KALRN, KCNA10, KCNE3,
KPNA7, LGALS2, LMTK2, LRRC66, MAPK3, MCU, MGAM2, MUC13, MUC3A, MYRF, NPC1L1, ONECUT2, OSBPL7, PCDH1, PDX1, PGCKA1, PIP5K1B, PIWIL4, PLA2G10, PLS1, POC1B-GALNT4, PTPRH, RAB19, RASSF6, RFLNA,
RNF128, SACK1E, SDCBP2, SEMA4G, SLC28A2, SLC39A14, SLC41A2, SLC9A1, SMIM24, SPACA4, TFF1, TLCD2, TM4SF20, TMC5, TMEM150B, TMEM92, TNFRSF11A, TOR4A, TRNP1, TSPAN8, TTLL6, USH1C, VILL, ZBTB7A, ZFPM1
